Organism: Rattus norvegicus
Source: miEAA, GO Annotations indirect mature

microRNAs (8):
- rno-miR-27b-3p
- rno-miR-190a-5p
- rno-miR-30c-1-3p
- rno-miR-375-3p
- rno-miR-29a-3p
- rno-miR-384-5p
- rno-miR-542-3p
- rno-miR-290

microRNA set: cell surface receptor signaling pathway (GO:0007166)
